# Neutrophil progenitor cell, Peripheral blood

Organism: Homo sapiens
Source: CellMarker 2.0
Tissue: Peripheral blood
Condition: normal

Marker genes (5):
- LCN2 (lipocalin 2): experiment (PMID 35111153)
- MPO (myeloperoxidase): experiment (PMID 35111153)
- LTF (lactotransferrin): experiment (PMID 35111153)
- CAMP (cathelicidin antimicrobial peptide): experiment (PMID 35111153)
- AZU1 (azurocidin 1): experiment (PMID 35111153)

Cell Ontology: CL:0000834
Papers: Single-Cell Transcriptome Analysis of Chronic Antibody-Mediated Rejection After Renal Transplantation. Frontiers in immunology 2022 (PMID 35111153)
